# 19171880-TableS3

Organism: Homo sapiens
Source: Harmonizome dataset GeneSigDB Published Gene Signatures
Set type: PubMedID
Association: gene-PubMedID associations by PubMedID of publication reporting gene signature
Measurement: association by data aggregation

Genes (16):
SVOPL, UGT2B28, TNS3, UMODL1, CEBPA, RAB34, NDFIP1, SFXN3, CTNNA1, MARVELD1, SUCLG2, DLC1, LRRC28, SHD, HSPB1, RAB13

Study: PMID:19171880
Link: http://genesigdb.org/genesigdb/signaturedetail.jsp?signatureId=19171880-TableS3
